Organism: Xenopus tropicalis
Source: Alliance of Genome Resources disease annotations
Evidence codes: IEA electronic annotation

Associated genes (35):
- azgp1 (provisional) (alpha-2-glycoprotein 1, zinc-binding (provisional)): implicated via orthology, IEA based on HLA-A (Hsa)
- LOC100489735 (matrix metalloproteinase-18): marker via orthology, IEA based on MMP3 (Hsa)
- LOC100490728 (major histocompatibility complex class I-related gene protein-like): implicated via orthology, IEA based on HLA-A (Hsa)
- LOC100491214 (matrix metalloproteinase-18): marker via orthology, IEA based on MMP3 (Hsa)
- LOC101734387 (major histocompatibility complex class I-related gene protein-like): implicated via orthology, IEA based on HLA-A (Hsa)
- mhc1-uaa (major histocompatibility complex, class I, UA alpha chain): implicated via orthology, IEA based on HLA-A (Hsa), HLA-B (Hsa)
- mhc1-uba1.2 (major histocompatibility complex, class 1, UB alpha chain, subfamily 1, member 2): implicated via orthology, IEA based on HLA-A (Hsa)
- mhc1-uba12 (major histocompatibility complex, class 1, UB alpha chain, subfamily 12): implicated via orthology, IEA based on HLA-A (Hsa)
- mhc1-uba13 (major histocompatibility complex, class 1, UB alpha chain, subfamily 13, member 1): implicated via orthology, IEA based on HLA-A (Hsa)
- mhc1-uba13.2 (major histocompatibility complex, class 1, UB alpha chain, subfamily 13, member 2): implicated via orthology, IEA based on HLA-A (Hsa)
- mhc1-uba13.3 (major histocompatibility complex, class 1, UB alpha chain, subfamily 13, member 3): implicated via orthology, IEA based on HLA-A (Hsa)
- mhc1-uba13.4 (major histocompatibility complex, class 1, UB alpha chain, subfamily 13, member 4): implicated via orthology, IEA based on HLA-A (Hsa)
- mhc1-uba13.5 (major histocompatibility complex, class 1, UB alpha chain, subfamily 13, member 5): implicated via orthology, IEA based on HLA-A (Hsa)
- mhc1-uba14 (major histocompatibility complex, class 1, UB alpha chain, subfamily 14): implicated via orthology, IEA based on HLA-A (Hsa)
- mhc1-uba15 (major histocompatibility complex, class 1, UB alpha chain, subfamily 15): implicated via orthology, IEA based on HLA-A (Hsa)
- mhc1-uba16 (major histocompatibility complex, class 1, UB alpha chain, subfamily 16, member 1): implicated via orthology, IEA based on HLA-A (Hsa)
- mhc1-uba16.2 (major histocompatibility complex, class 1, UB alpha chain, subfamily 16 member 2): implicated via orthology, IEA based on HLA-A (Hsa)
- mhc1-uba16.3 (major histocompatibility complex, class 1, UB alpha chain, subfamily 16, member 3): implicated via orthology, IEA based on HLA-A (Hsa)
- mhc1-uba16.4 (major histocompatibility complex, class 1, UB alpha chain, subfamily 16, member 4): implicated via orthology, IEA based on HLA-A (Hsa)
- mhc1-uba2 (major histocompatibility complex, class 1, UB alpha chain, subfamily 2, member 1): implicated via orthology, IEA based on HLA-A (Hsa)
- mhc1-uba2.2 (major histocompatibility complex, class 1, UB alpha chain, subfamily 2, member 2): implicated via orthology, IEA based on HLA-A (Hsa)
- mhc1-uba4 (major histocompatibility complex, class 1, UB alpha chain, subfamily 4): implicated via orthology, IEA based on HLA-A (Hsa)
- mhc1-uba5 (major histocompatibility complex, class 1, UB alpha chain, subfamily 5): implicated via orthology, IEA based on HLA-A (Hsa)
- mhc1-uba6 (major histocompatibility complex, class 1, UB alpha chain, subfamily 6, member 1): implicated via orthology, IEA based on HLA-A (Hsa)
- mhc1-uba7.2 (major histocompatibility complex, class 1, UB alpha chain, subfamily 7, member 2): implicated via orthology, IEA based on HLA-A (Hsa)
- mhc1-uba7.3 (major histocompatibility complex, class 1, UB alpha chain, subfamily 7, member 3): implicated via orthology, IEA based on HLA-A (Hsa)
- mhc1-uba7.4 (major histocompatibility complex, class 1, UB alpha chain, subfamily 7, member 4): implicated via orthology, IEA based on HLA-A (Hsa)
- mhc1-uba7.5 (major histocompatibility complex, class 1, UB alpha chain, subfamily 7, member 5): implicated via orthology, IEA based on HLA-A (Hsa)
- mhc1-uba7.6 (major histocompatibility complex, class 1, UB alpha chain, subfamily 7, member 6): implicated via orthology, IEA based on HLA-A (Hsa)
- mhc1-uca (major histocompatibility complex, class 1, UC alpha chain): implicated via orthology, IEA based on HLA-A (Hsa), HLA-B (Hsa)
- mhc1-uda (major histocompatibility complex, class 1, UD alpha chain): implicated via orthology, IEA based on HLA-A (Hsa)
- mhc2-dab (major histocompatibility complex, class II, DA beta): implicated via orthology, IEA based on HLA-DRB1 (Hsa)
- mlx (MLX, MAX dimerization protein): implicated via orthology, IEA based on MLX (Hsa)
- mmp9.2 (matrix metallopeptidase 9 gene 2): marker via orthology, IEA based on MMP9 (Hsa)
- mr1l (major histocompatibility complex, class I-related like): implicated via orthology, IEA based on HLA-A (Hsa)

Disease: Takayasu's arteritis
A vasculitis that involves inflammation of the aorta that carries blood from the heart to the rest of the body.
Identifier: DOID:2508
Synonyms: aortic arch arteritis; aortitis syndrome; idiopathic aortitis; pulseless disease; Takayasu's disease; Takayasu arteritis
Parent terms: is a Aortic Arch Syndromes; is a Arteritis; is a vascular skin disease
